microRNA set: CTB-89H12.4
Species: Homo sapiens
Database: miEAA, NPInter mature

microRNAs (166):
hsa-miR-103a-2-5p, hsa-miR-106a-3p, hsa-miR-10a-3p, hsa-miR-10b-3p, hsa-miR-1197, hsa-miR-1224-3p, hsa-miR-1251-5p, hsa-miR-1255b-2-3p, hsa-miR-125b-2-3p, hsa-miR-1264, hsa-miR-1271-3p, hsa-miR-129-5p, hsa-miR-130a-3p, hsa-miR-132-3p, hsa-miR-133b, hsa-miR-135b-5p, hsa-miR-142-3p, hsa-miR-145-3p, hsa-miR-149-3p, hsa-miR-154-3p, hsa-miR-15b-5p, hsa-miR-16-1-3p, hsa-miR-181b-3p, hsa-miR-186-3p, hsa-miR-187-3p,
hsa-miR-188-3p, hsa-miR-195-3p, hsa-miR-199a-5p, hsa-miR-199b-5p, hsa-miR-200a-5p, hsa-miR-204-3p, hsa-miR-205-5p, hsa-miR-20b-3p, hsa-miR-21-3p, hsa-miR-211-3p, hsa-miR-212-5p, hsa-miR-217-5p, hsa-miR-22-3p, hsa-miR-221-3p, hsa-miR-223-3p, hsa-miR-2681-3p, hsa-miR-300, hsa-miR-3064-3p, hsa-miR-30b-3p, hsa-miR-30d-3p, hsa-miR-30e-3p, hsa-miR-3118, hsa-miR-3128, hsa-miR-3129-5p, hsa-miR-3132,
hsa-miR-3145-3p, hsa-miR-3167, hsa-miR-3174, hsa-miR-320b, hsa-miR-320c, hsa-miR-320d, hsa-miR-330-3p, hsa-miR-331-3p, hsa-miR-335-3p, hsa-miR-338-3p, hsa-miR-339-5p, hsa-miR-33a-3p, hsa-miR-346, hsa-miR-34a-3p, hsa-miR-34c-5p, hsa-miR-3529-5p, hsa-miR-3606-3p, hsa-miR-3616-3p, hsa-miR-365a-3p, hsa-miR-365b-3p, hsa-miR-3678-3p, hsa-miR-3688-3p, hsa-miR-371a-3p, hsa-miR-374a-3p, hsa-miR-374b-3p,
hsa-miR-376a-3p, hsa-miR-376b-3p, hsa-miR-377-3p, hsa-miR-379-3p, hsa-miR-381-3p, hsa-miR-382-5p, hsa-miR-384, hsa-miR-3919, hsa-miR-3921, hsa-miR-3928-3p, hsa-miR-3942-3p, hsa-miR-409-5p, hsa-miR-410-3p, hsa-miR-424-5p, hsa-miR-4262, hsa-miR-431-5p, hsa-miR-4429, hsa-miR-4448, hsa-miR-4452, hsa-miR-4476, hsa-miR-4477a, hsa-miR-4490, hsa-miR-4494, hsa-miR-449a, hsa-miR-449b-3p,
hsa-miR-4503, hsa-miR-450a-1-3p, hsa-miR-4659a-3p, hsa-miR-4659b-3p, hsa-miR-4666a-3p, hsa-miR-4686, hsa-miR-4699-3p, hsa-miR-4722-3p, hsa-miR-4775, hsa-miR-4782-5p, hsa-miR-487a-3p, hsa-miR-488-3p, hsa-miR-491-3p, hsa-miR-493-5p, hsa-miR-494-3p, hsa-miR-495-3p, hsa-miR-497-3p, hsa-miR-499a-3p, hsa-miR-5011-3p, hsa-miR-503-3p, hsa-miR-505-3p, hsa-miR-5093, hsa-miR-518a-5p, hsa-miR-5193, hsa-miR-5195-3p,
hsa-miR-519a-3p, hsa-miR-527, hsa-miR-532-3p, hsa-miR-542-3p, hsa-miR-543, hsa-miR-544a, hsa-miR-548a-3p, hsa-miR-548aa, hsa-miR-548ap-3p, hsa-miR-548c-3p, hsa-miR-548l, hsa-miR-548t-3p, hsa-miR-550b-2-5p, hsa-miR-553, hsa-miR-5582-3p, hsa-miR-5585-3p, hsa-miR-5586-3p, hsa-miR-561-3p, hsa-miR-5688, hsa-miR-5700, hsa-miR-5702, hsa-miR-582-3p, hsa-miR-6085, hsa-miR-610, hsa-miR-613,
hsa-miR-6165, hsa-miR-6504-3p, hsa-miR-652-3p, hsa-miR-660-3p, hsa-miR-665, hsa-miR-670-5p, hsa-miR-676-3p, hsa-miR-6866-3p, hsa-miR-7-2-3p, hsa-miR-758-3p, hsa-miR-762, hsa-miR-876-5p, hsa-miR-9-5p, hsa-miR-93-3p, hsa-miR-937-3p, hsa-miR-944
